MP_ALKALOSIS
Mus musculus, MSigDB 2026.2.Mm, Mammalian Phenotype Ontology

a pathological condition characterized by a decrease in the hydrogen ion concentration in tissues and in blood; caused by an increase in the concentration of alkaline compounds, or by a decrease in the concentration of acidic compounds or carbon dioxide to the body fluids

Exact source: MP:0003028

Members (7):
Bsnd, Clcnkb, Hif1an, Scnn1b, Slc12a1, Stk39, Wnk4
